# negative regulation of ubiquitin-protein transferase activity (GO:0051444)

Organism: Mus musculus
Source: miEAA, GO Annotations indirect mature

microRNAs (13):
- mmu-miR-122-5p
- mmu-miR-134-5p
- mmu-miR-149-5p
- mmu-miR-15a-5p
- mmu-miR-21a-5p
- mmu-miR-24-3p
- mmu-miR-3065-5p
- mmu-miR-3087-3p
- mmu-miR-324-3p
- mmu-miR-3470b
- mmu-miR-615-5p
- mmu-miR-877-3p
- mmu-miR-9-5p
